Organism: Mus musculus
Source: Enrichr library MGI Mammalian Phenotype Level 4 2024
Set type: genes associated with a phenotype
Resource: http://www.informatics.jax.org/

Genes (11):
- P2rx7 (purinergic receptor P2X, ligand-gated ion channel, 7)
- Hnmt (histamine N-methyltransferase)
- Tfap2b (transcription factor AP-2 beta)
- Sik3 (SIK family kinase 3)
- Atp1a3 (ATPase, Na+/K+ transporting, alpha 3 polypeptide)
- Ghrl (ghrelin)
- Slc2a1 (solute carrier family 2 (facilitated glucose transporter), member 1)
- Hcrt (hypocretin)
- Npsr1 (neuropeptide S receptor 1)
- Hcrtr2 (hypocretin (orexin) receptor 2)
- Adcy3 (adenylate cyclase 3)

Gene set: Abnormal Non-Rapid Eye Movement Sleep Pattern MP:0012289
